GVINP1 (Homo sapiens): relations recorded in curated interaction databases

GVINP1 interacts with COPS5 (IntAct) [PMID 21145461]; CUL3 (IntAct) [PMID 21145461].